Organism: Homo sapiens
Source: miEAA, NPInter mature

microRNAs (5):
hsa-miR-670-5p hsa-miR-4458 hsa-miR-196b-3p hsa-miR-4500 hsa-miR-149-3p

microRNA set: WBP1LP2
